Drugs and their targets in the Therapeutic Target Database (DSigDB)
Organism: Homo sapiens

CHEMBL1094108: inhibitor of HDAC2
CHEMBL1095412: inhibitor of HDAC2
N-(2-aminophenyl)pyridine-3-carboxamide: inhibitor of HDAC2
CHEMBL1098337: inhibitor of HDAC2
CHEMBL269935: inhibitor of HDAC2
CHEMBL1097746: inhibitor of HDAC2
CHEMBL1096397: inhibitor of HDAC2
CHEMBL255805: inhibitor of HDAC2
CHEMBL1097748: inhibitor of HDAC2
CHEMBL125098: inhibitor of HDAC2
N-Hydroxy-4-phenylbutanamide: inhibitor of HDAC2, HDAC6
CHEMBL471041: inhibitor of HDAC2, HDAC6, HDAC1
CHEMBL574594: inhibitor of HDAC4
N-hydroxy-2,2-diphenylacetamide: inhibitor of HDAC4
CHEMBL575482: inhibitor of HDAC4
CHEMBL585365: inhibitor of HDAC4
CHEMBL583490: inhibitor of HDAC4
CHEMBL572805: inhibitor of HDAC4
CHEMBL573190: inhibitor of HDAC4
AZUMAMIDE B: inhibitor of HDAC4, HDAC1
Romidepsin: inhibitor of HDAC4, HDAC1; drug s of HDAC4, HDAC1
azumamide E: inhibitor of HDAC4, HDAC1
AZUMAMIDE C: inhibitor of HDAC4, HDAC1
LARGAZOLE: inhibitor of HDAC4, HDAC1
CHEMBL325676: inhibitor of HDAC4, HDAC2, HDAC6
CHEMBL114344: inhibitor of HDAC4, HDAC2, HDAC6
CHEMBL201473: inhibitor of HDAC4, HDAC2, HDAC6
CHEMBL320323: inhibitor of HDAC4, HDAC2, HDAC6
CHEMBL127351: inhibitor of HDAC4, HDAC2, HDAC6
8-Oxo-8-phenyloctanoic acid: inhibitor of HDAC4, HDAC2, HDAC6
CHEMBL95959: inhibitor of HDAC4, HDAC2, HDAC6
CHEMBL344920: inhibitor of HDAC4, HDAC2, HDAC6
CHEMBL112148: inhibitor of HDAC4, HDAC2, HDAC6
CHEMBL143102: inhibitor of HDAC4, HDAC2, HDAC6
CHEMBL139999: inhibitor of HDAC4, HDAC2, HDAC6
CHEMBL203207: inhibitor of HDAC4, HDAC2, HDAC6
CHEMBL143674: inhibitor of HDAC4, HDAC2, HDAC6
CHEMBL190014: inhibitor of HDAC4, HDAC2, HDAC6
CHEMBL191227: inhibitor of HDAC4, HDAC2, HDAC6
CHEMBL193979: inhibitor of HDAC4, HDAC2, HDAC6
